microRNA set: TRIM35
Species: Homo sapiens
Database: miEAA, miRTarBase mature

microRNAs (58):
- hsa-miR-103a-3p
- hsa-miR-107
- hsa-miR-1236-3p
- hsa-miR-150-5p
- hsa-miR-15a-5p
- hsa-miR-15b-5p
- hsa-miR-16-5p
- hsa-miR-188-3p
- hsa-miR-18a-5p
- hsa-miR-18b-5p
- hsa-miR-195-5p
- hsa-miR-2116-3p
- hsa-miR-2276-5p
- hsa-miR-369-3p
- hsa-miR-374a-5p
- hsa-miR-374b-5p
- hsa-miR-384
- hsa-miR-3924
- hsa-miR-424-5p
- hsa-miR-4310
- hsa-miR-4436a
- hsa-miR-4521
- hsa-miR-4524a-5p
- hsa-miR-4524b-5p
- hsa-miR-4700-3p
- hsa-miR-4713-5p
- hsa-miR-4735-3p
- hsa-miR-497-5p
- hsa-miR-5000-3p
- hsa-miR-5008-5p
- hsa-miR-503-5p
- hsa-miR-5196-3p
- hsa-miR-532-3p
- hsa-miR-548ae-3p
- hsa-miR-548ah-3p
- hsa-miR-548aj-3p
- hsa-miR-548am-3p
- hsa-miR-548aq-3p
- hsa-miR-548j-3p
- hsa-miR-548x-3p
- hsa-miR-5571-3p
- hsa-miR-568
- hsa-miR-5692b
- hsa-miR-5692c
- hsa-miR-6072
- hsa-miR-633
- hsa-miR-642a-5p
- hsa-miR-646
- hsa-miR-6791-3p
- hsa-miR-6829-3p
- hsa-miR-6838-5p
- hsa-miR-6870-3p
- hsa-miR-6881-3p
- hsa-miR-6891-3p
- hsa-miR-6892-3p
- hsa-miR-7157-5p
- hsa-miR-7975
- hsa-miR-877-3p
